D-glutamate cyclase activity (GO:0047820)
Homo sapiens, miEAA, GO Annotations indirect mature

microRNAs (1):
- hsa-miR-375-3p
